Organism: Homo sapiens
Source: Enrichr library GO Molecular Function 2026
Set type: genes annotated to a Gene Ontology molecular function
Resource: http://www.geneontology.org/

Genes (13):
ALKBH1, APEX1, APEX2, APLF, HMCES, HMGA1, HMGA2, NEIL1, NEIL3, NTHL1, POLB, RPS3, TATDN3

Set: DNA-(apurinic or Apyrimidinic Site) Endonuclease Activity (GO:0003906)
